# mst1ra

Organism: Danio rerio
Source: FishEnrichr library GO Biological Process 2018
Set type: genes annotated to a Gene Ontology biological process

Genes (58):
- alk (ALK receptor tyrosine kinase)
- apela (apelin receptor early endogenous ligand)
- ccl20a
- ccl20b (C-C motif chemokine ligand 20b)
- ccl25a (C-C motif chemokine ligand 25a)
- ccl25b (C-C motif chemokine ligand 25b)
- ccl32a
- ccl38a
- cd44b (CD44 molecule (IN blood group) b)
- csf1ra (colony stimulating factor 1 receptor, a)
- csf1rb (colony stimulating factor 1 receptor, b)
- cxcl32b
- ddr1 (discoidin domain receptor tyrosine kinase 1)
- ddr2a (discoidin domain receptor tyrosine kinase 2a)
- ddr2b (discoidin domain receptor tyrosine kinase 2b)
- ddr2l (discoidin domain receptor family, member 2, like)
- egfra (epidermal growth factor receptor a (erythroblastic leukemia viral (v-erb-b) oncogene homolog, avian))
- epha2a (eph receptor A2 a)
- epha2b (eph receptor A2 b)
- ephb1 (EPH receptor B1)
- ephb2a (eph receptor B2a)
- ephb2b (eph receptor B2b)
- ephb3
- ephb3a (eph receptor B3a)
- ephb4a (eph receptor B4a)
- ephb4b (eph receptor B4b)
- ephb6 (eph receptor B6)
- erbb2 (erb-b2 receptor tyrosine kinase 2)
- erbb3a (erb-b2 receptor tyrosine kinase 3a)
- erbb3b (erb-b2 receptor tyrosine kinase 3b)
- erbb4a (erb-b2 receptor tyrosine kinase 4a)
- erbb4b (erb-b2 receptor tyrosine kinase 4b)
- fgfr1a (fibroblast growth factor receptor 1a)
- fgfr1b (fibroblast growth factor receptor 1b)
- flt1 (fms related receptor tyrosine kinase 1)
- flt3 (fms related receptor tyrosine kinase 3)
- flt4 (fms related receptor tyrosine kinase 4)
- il11a (interleukin 11a)
- il11b (interleukin 11b)
- lmtk2 (lemur tail kinase 2)
- LOC100002392 (chemokine CCL-C17a)
- LOC100329589 (ephrin type-A receptor 7)
- met (MET proto-oncogene, receptor tyrosine kinase)
- ngfra (nerve growth factor receptor a (TNFR superfamily, member 16))
- ngfrb (nerve growth factor receptor b)
- ntrk1 (neurotrophic tyrosine kinase, receptor, type 1)
- pdgfaa (platelet-derived growth factor alpha polypeptide a)
- pdgfab (platelet-derived growth factor alpha polypeptide b)
- pdgfba (platelet derived growth factor subunit Ba)
- pdgfbb (platelet derived growth factor subunit Bb)
- pdgfra (platelet-derived growth factor receptor, alpha polypeptide)
- pik3r5 (phosphoinositide-3-kinase, regulatory subunit 5)
- pik3r6b (phosphoinositide-3-kinase regulatory subunit 6b)
- ret (ret proto-oncogene receptor tyrosine kinase)
- si:ch73-40a2
- tie1 (tyrosine kinase with immunoglobulin-like and EGF-like domains 1)
- tyro3 (TYRO3 protein tyrosine kinase)
- xcl32a
